Relations of Homo sapiens RAB14 in curated interaction databases, through Pathway Commons

RAB14 interacts with AASDHPPT (BioGRID) [PMID 35831314]; ABCC2 (BioGRID) [PMID 22939629]; ACTB (IntAct/BioGRID) [PMID 26496610]; ACTL6A (BioGRID) [PMID 26186194]; ADRB2 (IntAct/BioGRID) [PMID 28298427]; AGPAT1 (BioGRID) [PMID 33961781]; AGR2 (BioGRID) [PMID 30575818]; AHR (IntAct/BioGRID) [PMID 30021884]; AIMP2 (BioGRID) [PMID 35546148]; AKAP1 (BioGRID) [PMID 34079125]; ANLN (BioGRID) [PMID 31586073]; ANXA2 (BioGRID) [PMID 18332131]; AP1G1 (IntAct) [PMID 16962593]; APP (BioGRID) [PMID 21832049]; ARF6 (BioGRID) [PMID 34079125]; ARL8B (BioGRID) [PMID 36282215]; ATF2 (IntAct/BioGRID) [PMID 22304920]; ATL3 (IntAct/BioGRID) [PMID 26496610]; ATP6AP2 (IntAct/BioGRID) [PMID 26496610]; ATP6V0A2 (BioGRID) [PMID 35271311]; ATP6V1B2 (BioGRID) [PMID 35271311]; ATP6V1C1 (BioGRID) [PMID 26344197]; ATP6V1G2-DDX39B (BioGRID) [PMID 35271311]; BAG6 (BioGRID) [PMID 30804014, 35271311]; BAP1 (BioGRID) [PMID 35446349].
RAB14 interacts with BCAP31 (BioGRID) [PMID 31588230]; BLTP3A (BioGRID) [PMID 35271311]; BSG (BioGRID) [PMID 34709727]; C18orf21 (BioGRID) [PMID 33961781]; C1orf35 (BioGRID) [PMID 33961781]; CALCOCO2 (BioGRID) [PMID 33545068]; CAT (IntAct) [PMID 23333653]; CCDC8 (BioGRID) [PMID 24711643]; CCNF (BioGRID) [PMID 33729478]; CCR1 (BioGRID) [PMID 33961781]; CD177 (IntAct) [PMID 21193407]; CD81 (BioGRID) [PMID 35271311]; CDC34 (BioGRID) [PMID 29564676]; CDC42 (BioGRID) [PMID 26344197]; CFTR (IntAct/BioGRID) [PMID 26618866, 29924966, 36012204]; CHM (BioGRID/HPRD) [PMID 12535645, 35271311]; CHML (BioGRID) [PMID 35271311]; COMT (IntAct/BioGRID) [PMID 27173435]; CUL7 (BioGRID) [PMID 24711643]; DERL2 (BioGRID) [PMID 33961781]; DGUOK (BioGRID) [PMID 26186194]; DNAJB1 (BioGRID) [PMID 35831314]; DNM1L (BioGRID) [PMID 35831314]; DSTYK (IntAct/BioGRID) [PMID 17353931]; DUSP22 (BioGRID) [PMID 27432908].
RAB14 interacts with DUSP6 (BioGRID) [PMID 28675297]; DYNC1H1 (BioGRID) [PMID 35271311]; EEA1 (IntAct) [PMID 16962593, 23386062]; EED (BioGRID) [PMID 24457600]; EMC1 (BioGRID) [PMID 27342126]; EMC4 (BioGRID) [PMID 27342126]; ENPP4 (BioGRID) [PMID 35271311]; EXOC5 (IntAct/BioGRID) [PMID 25416956, 32296183]; EZH2 (BioGRID) [PMID 36517590]; FANCD2 (BioGRID) [PMID 31180492]; FASTKD3 (IntAct) [PMID 20869947]; FEN1 (BioGRID) [PMID 35831314]; FFAR1 (BioGRID) [PMID 33961781]; FGFR1 (BioGRID) [PMID 18022941]; FIS1 (BioGRID) [PMID 33961781]; FLCN (BioGRID) [PMID 28656962]; FSCN1 (BioGRID) [PMID 31298480]; GARIN6 (IntAct/BioGRID) [PMID 32296183]; GBA1 (IntAct/BioGRID) [PMID 27173435]; GDI1 (IntAct/BioGRID) [PMID 26496610, 28514442, 33961781, 35271311]; GDI2 (BioGRID) [PMID 35271311]; GOT1 (BioGRID) [PMID 33961781]; GPM6A (BioGRID) [PMID 33961781]; H3-3A (BioGRID) [PMID 36089195]; H3-3B (BioGRID) [PMID 36089195].
RAB14 interacts with H3C1 (BioGRID) [PMID 36089195]; H3C10 (BioGRID) [PMID 36089195]; H3C11 (BioGRID) [PMID 36089195]; H3C12 (BioGRID) [PMID 36089195]; H3C2 (BioGRID) [PMID 36089195]; H3C3 (BioGRID) [PMID 36089195]; H3C4 (BioGRID) [PMID 36089195]; H3C6 (BioGRID) [PMID 36089195]; H3C7 (BioGRID) [PMID 36089195]; H3C8 (BioGRID) [PMID 36089195]; HAX1 (BioGRID) [PMID 26186194]; HCCS (IntAct/BioGRID) [PMID 27173435]; HDLBP (BioGRID) [PMID 36244648]; HEXIM1 (BioGRID) [PMID 29845934]; HGS (IntAct) [PMID 16962593]; HLA-B (IntAct) [PMID 17353931]; HNRNPF (BioGRID) [PMID 22939629]; HPRT1 (BioGRID) [PMID 35831314]; HSDL2 (BioGRID) [PMID 35831314]; HSPA1A (BioGRID) [PMID 32687490]; HSPA1B (BioGRID) [PMID 32687490]; HSPA5 (BioGRID) [PMID 22939629]; HSPA7 (BioGRID) [PMID 32687490]; IFI16 (BioGRID) [PMID 25693804]; IKBKE (IntAct) [PMID 17353931].
RAB14 interacts with ILF3 (BioGRID) [PMID 22939629]; ILKAP (BioGRID) [PMID 35831314]; ILVBL (BioGRID) [PMID 22939629]; IQCB1 (IntAct/BioGRID) [PMID 21565611]; KCTD12 (BioGRID) [PMID 28869606]; KIF14 (BioGRID) [PMID 31586073]; KIF20A (BioGRID) [PMID 31586073]; KRAS (IntAct/BioGRID) [PMID 30194290]; LAMP1 (BioGRID) [PMID 35271311]; LAMP2 (BioGRID) [PMID 34079125]; LAMP3 (IntAct/BioGRID) [PMID 23386062, 34079125]; LAMTOR1 (BioGRID) [PMID 34079125]; LAMTOR2 (BioGRID) [PMID 35271311]; LAMTOR3 (BioGRID) [PMID 22939629]; LDAF1 (BioGRID) [PMID 33961781]; LGALS8 (BioGRID) [PMID 34225486]; LMBR1L (BioGRID) [PMID 31073040]; LRRK2 (IntAct) [PMID 31046837]; LSM1 (BioGRID) [PMID 33961781]; MAP1LC3B (BioGRID) [PMID 33545068]; MAPT (IntAct) [PMID 35063084]; MB21D2 (BioGRID) [PMID 35831314]; MOB2 (BioGRID) [PMID 35831314]; MOB3C (BioGRID) [PMID 37536630]; MYC (BioGRID) [PMID 36424410].
RAB14 interacts with NBR1 (BioGRID) [PMID 33545068]; NHLRC2 (BioGRID) [PMID 31594818]; NISCH (IntAct) [PMID 23386062]; NPC1 (BioGRID) [PMID 33144569]; NR2C2 (BioGRID) [PMID 30463901]; NRAS (IntAct) [PMID 30194290]; NRBF2 (BioGRID) [PMID 35271311]; NRP1 (BioGRID) [PMID 34709727]; NSF (BioGRID) [PMID 35271311]; NUFIP1 (BioGRID) [PMID 26186194, 33961781]; OCRL (IntAct/BioGRID/HPRD) [PMID 16902405, 21378754]; OLA1 (BioGRID) [PMID 35831314]; OPTN (BioGRID) [PMID 19702578]; OSGEP (BioGRID) [PMID 33961781]; PDLIM7 (BioGRID) [PMID 35831314]; PI4KB (BioGRID) [PMID 35844135]; PIH1D1 (BioGRID) [PMID 28515276]; PINK1 (BioGRID) [PMID 33961781]; PJA2 (BioGRID) [PMID 35918402]; PLD4 (BioGRID) [PMID 35007762]; PLOD2 (BioGRID) [PMID 35831314]; PMAIP1 (BioGRID) [PMID 32913203]; PRKN (BioGRID) [PMID 35256949]; PRPF19 (BioGRID) [PMID 35271311]; RAB11A (IntAct) [PMID 16962593].
RAB14 interacts with RAB11FIP1 (BioGRID) [PMID 19702578]; RAB11FIP5 (BioGRID) [PMID 19702578]; RAB1A (BioGRID/HPRD) [PMID 16902405, 35271311]; RAB1B (BioGRID) [PMID 35271311]; RAB25 (BioGRID) [PMID 37232246]; RAB2A (BioGRID) [PMID 34079125]; RAB2B (IntAct/BioGRID) [PMID 28514442]; RAB35 (BioGRID) [PMID 35831314]; RAB39A (IntAct/BioGRID) [PMID 30021884]; RAB4A (IntAct/BioGRID) [PMID 16962593, 34079125, 35271311]; RAB4B (IntAct/BioGRID) [PMID 26496610]; RAB5A (HPRD) [PMID 16902405]; RAB5C (BioGRID) [PMID 34079125]; RAB6A (HPRD) [PMID 16902405]; RAB7A (IntAct/BioGRID) [PMID 16962593, 35271311]; RAB8A (HPRD) [PMID 16902405]; RAB9A (IntAct) [PMID 23386062]; RAF1 (BioGRID) [PMID 36244648]; RBM14 (BioGRID) [PMID 35831314]; RBSN (BIND/BioGRID/HPRD) [PMID 16034420]; RC3H1 (BioGRID) [PMID 35831314]; RFFL (BioGRID) [PMID 30659120]; RHOA (BioGRID) [PMID 31871319]; RNF4 (BioGRID) [PMID 29180619]; RPA1 (BioGRID) [PMID 24332808].
RAB14 interacts with RPA2 (BioGRID) [PMID 24332808]; RPA3 (BioGRID) [PMID 24332808]; RRM1 (BioGRID) [PMID 35831314]; RTN4 (BioGRID) [PMID 35271311]; RUFY1 (BioGRID) [PMID 20534812, 36282215]; RYBP (IntAct) [PMID 34316702]; SCAMP1 (BioGRID) [PMID 35271311]; SCAMP2 (BioGRID) [PMID 35271311]; SCAMP4 (BioGRID) [PMID 35271311]; SDHA (BioGRID) [PMID 26344197]; SEC13 (BioGRID) [PMID 35271311]; SEC31A (BioGRID) [PMID 35271311]; SERBP1 (BioGRID) [PMID 33961781]; SH3BP5L (IntAct/BioGRID) [PMID 32296183]; SLC25A41 (BioGRID) [PMID 26186194]; SLC33A1 (IntAct/BioGRID) [PMID 26496610]; SLC6A15 (BioGRID) [PMID 35271311]; SMURF2 (BIND/HPRD) [PMID 15761153]; SPRTN (BioGRID) [PMID 33567341]; SPTLC1 (BioGRID) [PMID 35271311]; SSUH2 (BioGRID) [PMID 33961781]; STX12 (BioGRID) [PMID 35271311]; STX17 (BioGRID) [PMID 33961781]; STX7 (BioGRID) [PMID 34079125, 35271311]; SYT6 (BioGRID) [PMID 33961781].
RAB14 interacts with TACC3 (BioGRID) [PMID 22939629]; TAGLN (IntAct) [PMID 32774160]; TEX101 (IntAct/BioGRID) [PMID 30097533]; TFRC (BioGRID) [PMID 35271311]; TGOLN2 (IntAct/BioGRID) [PMID 26186194, 29568061, 35696571]; THAP8 (BioGRID) [PMID 33961781]; TIMMDC1 (BioGRID) [PMID 33961781]; TMCO1 (BioGRID) [PMID 35271311]; TMED10 (BioGRID) [PMID 35271311]; TMEM192 (BioGRID) [PMID 33545068]; TOMM40 (BioGRID) [PMID 35271311]; TRIM67 (BioGRID) [PMID 36215168]; TSPAN6 (BioGRID) [PMID 35271311]; TXN (BioGRID) [PMID 35831314]; UBL4A (BioGRID) [PMID 23246001]; UNK (BioGRID) [PMID 25737280]; UQCRFS1 (BioGRID) [PMID 22939629]; VAMP3 (BioGRID) [PMID 35271311]; VCP (BioGRID) [PMID 23383273]; VDAC1 (BioGRID) [PMID 35271311]; VHL (IntAct) [PMID 17353931]; VIRMA (BioGRID) [PMID 29507755]; VPS13C (BioGRID) [PMID 35271311]; WDR5 (BioGRID) [PMID 33022573]; WWP1 (BioGRID) [PMID 31340145].
RAB14 interacts with ZDHHC5 (IntAct) [PMID 31402609]; ZRANB1 (BioGRID) [PMID 35944360].